Organism: Arabidopsis thaliana
Source: Gene Ontology annotations
Aspect: molecular function
Evidence codes: IBA biological aspect of ancestor; IEA electronic annotation; IMP mutant phenotype

Genes annotated directly (1):
- DWF5 (Ergosterol biosynthesis ERG4/ERG24 family): enables, IMP PMID:10758495; IEA; IBA

GO term: 7-dehydrocholesterol reductase activity
Catalysis of the reaction: cholesterol + NADP+ = 7-dehydrocholesterol + H+ + NADPH.
Identifier: GO:0047598
Parent terms: is a oxidoreductase activity, acting on the CH-CH group of donors, NAD or NADP as acceptor
